Curated Gene Ontology annotations of one organism
Evidence codes: ISS sequence or structural similarity

xanthine catabolic process (biological process, GO:0009115)
- XDH (Xanthine dehydrogenase): involved in, ISS

2 iron, 2 sulfur cluster binding (molecular function, GO:0051537)
- XDH: enables, ISS

flavin adenine dinucleotide binding (molecular function, GO:0050660)
- XDH: enables, ISS

molybdopterin cofactor binding (molecular function, GO:0043546)
- XDH: enables, ISS

xanthine dehydrogenase activity (molecular function, GO:0004854)
- XDH: enables, ISS

cytoplasm (cellular component, GO:0005737)
- Ggammae (Guanine nucleotide-binding protein subunit gamma-e): located in, ISS

Organism: Calliphora vicina
